Organism: Homo sapiens
Source: Blood transcription modules (Li and others, 2014)

Genes (31):
CCL5 CCR5 CD247 CD3D CD3E CD3G CRTAM CXCR3 GPR171 GZMA ICOS IFNG IL12RB1 IL18R1 ITK LCK NKG7 NLRC3 PTPN7 PTPRCAP SIRPG SLA2 SLAMF1 SLAMF7 SP140
STAT4 TARP TIGIT TRA TRAT1 ZAP70

Module: T cell activation (II) (M7.3)
